LINC01989
Homo sapiens, Enrichr library lncHUB lncRNA Co-Expression

Set type: genes whose expression correlates most with the named gene across public RNA-seq samples
Resource: https://amp.pharm.mssm.edu/lnchub/

Genes (100):
DAOA CYLC2 SEC14L3 TICRR TMEM271 PRSS37 TRIM60 GOLGA8F JARID2 FGF23 FAM221B HAPLN3 OR6S1 OR5A1 DKKL1 CRX TUBA1C KCNJ14 PIF1 LIN28A ZAN GOLGA6C IGF2BP1 SPATA3 SHOX
RBMX2 SPAM1 RTP1 OR5W2 ZIM3 NFILZ TEAD4 RAD51 OR6C65 DAND5 CDC25A HROB SLC35G5 GDF3 DEFB118 SLC19A4P TPI1 ARID3B GOLGA6D MSANTD1 TNFRSF8 IL23R UBE3D EXD1 OR2B3
USP44 RAD54L KIR3DX1 PCDHB1 ASB18 ZYG11A L1TD1 TEX51 CCDC77 DEPDC4 SLC35G3 GOLGA8G SLC35G4 ORC6 GOLGA6B NOP2 DPPA4 PROP1 GOLGA6A TAAR5 KLRG2 ZSCAN10 OR10K1 NCR1 TMEM225
DPPA3 GJD4 ORC1 GALNTL5 GAPDH CATSPER4 TRIM64C DEFB105A TEX54 GSTT4 TRIM75 OR9Q1 OR4K2 NTMT2 TRIM71 FRAT2 CST8 OR2AT4 GLT6D1 GOLGA6L2 LYPD4 MIP CBLL2 OR5AP2 TCOF1
